# Broad philtrum

Organism: Homo sapiens
Source: Human Phenotype Ontology gene annotations

Distance between the philtral ridges, measured just above the vermilion border, more than 2 standard deviations above the mean, or alternatively, an apparently increased distance between the ridges of the philtrum.

Genes with this phenotype in their diseases (49):
- AHDC1 (AT-hook DNA binding motif containing 1): AHDC1-related intellectual disability - obstructive sleep apnea - mild dysmorphism syndrome (OMIM:615829, 1/6)
- ALX4 (ALX homeobox 4): frontonasal dysplasia with alopecia and genital anomaly (OMIM:613451, 2/2); Frontonasal dysplasia-alopecia-genital anomalies syndrome (ORPHA:228390, very frequent)
- ANO1 (anoctamin 1): intestinal dysmotility syndrome (OMIM:620045, 1/2)
- AP2M1 (adaptor related protein complex 2 subunit mu 1): Epilepsy with myoclonic-atonic seizures (ORPHA:1942, very rare)
- ARID1A (AT-rich interaction domain 1A): Coffin-Siris syndrome (ORPHA:1465, frequent)
- ARID1B (AT-rich interaction domain 1B): Coffin-Siris syndrome (ORPHA:1465, frequent)
- ARID2 (AT-rich interaction domain 2): Coffin-Siris syndrome (ORPHA:1465, frequent)
- CDH11 (cadherin 11): Elsahy-Waters syndrome (OMIM:211380, 2/2)
- CHD2 (chromodomain helicase DNA binding protein 2): Epilepsy with myoclonic-atonic seizures (ORPHA:1942, very rare)
- COLEC11 (collectin subfamily member 11): 3MC syndrome 2 (OMIM:265050)
- DPF2 (double PHD fingers 2): Coffin-Siris syndrome 7 (OMIM:618027, 3/8); Coffin-Siris syndrome (ORPHA:1465, frequent)
- ERMARD (ER membrane associated RNA degradation): 6q terminal deletion syndrome (ORPHA:75857, occasional)
- FGD1 (FYVE, RhoGEF and PH domain containing 1): Aarskog-Scott syndrome, X-linked (OMIM:305400, 13/13)
- H3-3A (H3.3 histone A): Bryant-Li-Bhoj neurodevelopmental syndrome 1 (OMIM:619720, 1/33)
- KCNK9 (potassium two pore domain channel subfamily K member 9): Birk-Barel syndrome (ORPHA:166108, frequent)
- KMT2D (lysine methyltransferase 2D): choanal atresia-athelia-hypothyroidism-delayed puberty-short stature syndrome (OMIM:620186, 1/9)
- MAF (MAF bZIP transcription factor): Ayme-Gripp syndrome (OMIM:601088)
- MARK2 (microtubule affinity regulating kinase 2): autosomal dominant intellectual developmental disorder 76 (OMIM:621285, 2/13)
- MSL2 (MSL complex subunit 2): Karayol-Borroto-Haghshenas neurodevelopmental syndrome (OMIM:620985, 1/1)
- NEXMIF (neurite extension and migration factor): Epilepsy with myoclonic-atonic seizures (ORPHA:1942, very rare)
- PGAP2 (post-GPI attachment to proteins 2): Hyperphosphatasia-intellectual disability syndrome (ORPHA:247262, occasional)
- PGAP3 (post-GPI attachment to proteins phospholipase 3): Hyperphosphatasia-intellectual disability syndrome (ORPHA:247262, occasional)
- PIGL (phosphatidylinositol glycan anchor biosynthesis class L): Hyperphosphatasia-intellectual disability syndrome (ORPHA:247262, occasional)
- PIGO (phosphatidylinositol glycan anchor biosynthesis class O): Hyperphosphatasia-intellectual disability syndrome (ORPHA:247262, occasional)
- PIGV (phosphatidylinositol glycan anchor biosynthesis class V): Hyperphosphatasia-intellectual disability syndrome (ORPHA:247262, occasional)
- PIGW (phosphatidylinositol glycan anchor biosynthesis class W): Hyperphosphatasia-intellectual disability syndrome (ORPHA:247262, occasional)
- PIGY (phosphatidylinositol glycan anchor biosynthesis class Y): Hyperphosphatasia-intellectual disability syndrome (ORPHA:247262, occasional)
- RAC3 (Rac family small GTPase 3): neurodevelopmental disorder with structural brain anomalies and dysmorphic facies (OMIM:618577)
- ROBO1 (roundabout guidance receptor 1): neurooculorenal syndrome (OMIM:620305, 1/1)
- SCN1A (sodium voltage-gated channel alpha subunit 1): Epilepsy with myoclonic-atonic seizures (ORPHA:1942, very rare)
- SLC2A1 (solute carrier family 2 member 1): Epilepsy with myoclonic-atonic seizures (ORPHA:1942, very rare)
- SLC6A1 (solute carrier family 6 member 1): Epilepsy with myoclonic-atonic seizures (ORPHA:1942, very rare)
- SMARCA2 (SWI/SNF related BAF chromatin remodeling complex subunit ATPase 2): intellectual disability-sparse hair-brachydactyly syndrome (OMIM:601358, 31/36)
- SMARCA4 (SWI/SNF related BAF chromatin remodeling complex subunit ATPase 4): Coffin-Siris syndrome (ORPHA:1465, frequent)
- SMARCB1 (SWI/SNF related BAF chromatin remodeling complex subunit B1): Coffin-Siris syndrome (ORPHA:1465, frequent)
- SMARCC2 (SWI/SNF related BAF chromatin remodeling complex subunit C2): Coffin-Siris syndrome (ORPHA:1465, frequent)
- SMARCD1 (SWI/SNF related BAF chromatin remodeling complex subunit D1): Coffin-Siris syndrome (ORPHA:1465, frequent)
- SMARCE1 (SWI/SNF related BAF chromatin remodeling complex subunit E1): Coffin-Siris syndrome (ORPHA:1465, frequent)
- SNX14 (sorting nexin 14): autosomal recessive spinocerebellar ataxia 20 (OMIM:616354); Intellectual disability-coarse face-macrocephaly-cerebellar hypotrophy syndrome (ORPHA:397709, occasional)
- SOX11 (SRY-box transcription factor 11): Coffin-Siris syndrome (ORPHA:1465, frequent)
- SOX4 (SRY-box transcription factor 4): Coffin-Siris syndrome (ORPHA:1465, frequent)
- SPTBN1 (spectrin beta, non-erythrocytic 1): developmental delay, impaired speech, and behavioral abnormalities (OMIM:619475, 1/29)
- SYNGAP1 (synaptic Ras GTPase activating protein 1): Epilepsy with myoclonic-atonic seizures (ORPHA:1942, very rare)
- TAF4 (TATA-box binding protein associated factor 4): intellectual developmental disorder, autosomal dominant 73 (OMIM:620450, 1/1)
- TBL1XR1 (TBL1X/Y related 1): Pierpont syndrome (OMIM:602342); Pierpont syndrome (ORPHA:487825, frequent)
- TMCO1 (transmembrane and coiled-coil domains 1): Cerebrofaciothoracic dysplasia (ORPHA:1394, very frequent)
- UNC13A (unc-13 homolog A): intellectual developmental disorder with seizures and dysmorphic facies (OMIM:621457, 1/1)
- WDR35 (WD repeat domain 35): cranioectodermal dysplasia 2 (OMIM:613610)
- ZNF462 (zinc finger protein 462): Weiss-Kruszka Syndrome (ORPHA:502430, frequent); Weiss-Kruszka syndrome (OMIM:618619, 13/24)

Identifier: HP:0000289
Synonyms: Increased breadth of philtrum; Increased horizontal dimension of philtrum; Increased transverse dimension of philtrum; Increased width of philtrum; Wide philtrum
Parent terms: is a Abnormality of the philtrum
